rno-miR-152-5p
Rattus norvegicus, miRDB v6.0

Method: targets predicted by MirTarget, scored from 50 to 100; a score above 80 is most likely real

Predicted targets, score 80 to 90 (38):
Alkal2 Appbp2 C8a Cabp1 Cct3 Cideb Cimip6 Clock Cnnm2 Crkl Ctps2 Efcab14 Faxc Fezf2 Gja3 Grem1 Gtf2h1 Krtcap2 Mageb4 Map1b Map7 Ms4a14 Naa30 Nap1l1 Nphp1
Paqr4 Pla2r1 Pptc7 Psmf1 Rims1 Rreb1 Slc10a1 Slc12a8 Tmem135 Tut4 Usp26 Yeats2 Zc3h6

Predicted targets, score 90 to 100 (8):
Tmem150a, Spta1, Tspan3, Herc4, Eya3, Smpd3, Ltbp2, Atg14
